HT1080 SOFT TISSUE TenPx34
Homo sapiens, Enrichr library CCLE Proteomics 2020

Set type: proteins with high abundance in a cell line or tissue by mass spectrometry
Resource: https://portals.broadinstitute.org/ccle

Genes (437):
AAMP, ABCE1, ACAP2, ACAP3, ACTL8, ACTR3, ACTR3B, ADPRS, AFG2A, AFG2B, AHSA1, ALDOA, ALKBH8, ALS2, AMD1, AMIGO2, AMN1, ANKRA2, ANKRD30A, ANKS3, ANKZF1, ANPEP, APBA2, AREL1, ARPC1A,
ARPC2, ARPC3, ARPC4, ARPC5, ASB1, ASCC1, ASCC2, ASCC3, ASTE1, ATG12, ATG14, ATG3, AUTS2, AVEN, B4GALT6, BBS4, BBS7, BNC1, BOP, BZW1, C14orf119, C18ORF21, C3orf52, CACNA1F, CAPN15,
CAPRIN2, CASKIN1, CCDC14, CCND1, CCNDBP1, CD180, CD33, CD86, CDC123, CDC37L1, CDC42EP2, CDC42EP3, CDH24, CDK17, CDKL5, CDSN, CFAP97, CHAC1, CHMP7, CHST7, CINP, CIP2A, CLEC11A, CLMB, CLNS1A,
CLUH, CMBL, COL6A3, COMMD8, CRH, CSDE1, CSRP1, CTAG1A, CTAG2, CUL2, CUL7, CXorf38, DBNL, DDX3Y, DEMA1, DESI1, DGKB, DHX36, DIS3, DLC1, DMWD, DNAH1, DOCK4, DOK1, DOP1B,
DPCD, DTWD1, DYNLT1, E2F7, ECD, EEF2, EEF2K, EGR1, EHD4, EIF2A, EIF2AK4, EIF3F, EIF3K, EIF4A1, EIF4EBP1, EIF4G1, EIF4H, ELOVL4, ENTPD1, EPB41L3, ESM1, EVC2, EZHIP, FAM161A, FBH1,
FBXO9, FBXW5, FBXW9, FERRY3, FHOD3, FKBP1A, FMNL3, FOCAD, FRMD4A, FTSJ1, FUT3, GALE, GALNT14, GBP1, GBP3, GET4, GFPT2, GIT1, GLB1L, GLI2, GLRX3, GNPDA2, GON7, GRAP, GRB10,
GSTO1, GSTZ1, GTF2E1, GYG1, H1-6, H2AC21, HHIP, HIVEP2, HOXC8, HPX, HYPK, IFITM2, IFRD2, IGKC, IGLC2, IL2RG, IQCB1, IQCN, IQGAP3, IRF5, ITGA10, ITGA11, JMJD4, KBTBD4, KBTBD8,
KDM1B, KIF21B, KLHL15, KLHL4, KLHL8, KLHL9, KPNA3, KPNA4, LAT, LDOC1, LRRC31, LTN1, LTV1, LYSMD2, MAD2L1, MAGEA12, MAGEA2, MAGEA6, MAGEB2, MAP4K4, MAP6, MAP7D1, MAPKBP1, ME1, MEA1,
METTL2A, METTL3, METTL5, MLKL, MMACHC, MMADHC, MNS1, MOB3A, MOCOS, MRI1, MT-CYB, MTMR6, MTMR9, MTPN, MTRR, MYL3, MYL6, MYLK, MYO10, MYO7B, MYPN, NAA15, NAA50, NABP1, NACA,
NACA4P, NARS1, NAV1, NBEAL2, NCDN, NDOR1, NIF3L1, NKIRAS1, NMD3, NME7, NOB1, NPAS2, NPR2, NR1D1, NRP1, NSUN6, NT5DC1, NTAN1, NTM, NUDT12, NUDT15, PABPC1, PAEP, PAGE2B, PAGE5,
PALB2, PANK1, PAPPA, PAPPA2, PBDC1, PBK, PCDHGA11, PDCL3, PDZRN3, PGAM1, PGM2, PIEZO2, PIK3C3, PIK3R6, PIM2, PJA2, PLAA, PLAU, PLEKHM1, PMM1, POLR2H, PPM1F, PPP2R3A, PPP3CB, PRDM8,
PSD3, PSMA5, PSMB4, PSMC1, PSMD13, PSMD14, PSMD2, PSMD7, PSME4, PSMG1, PSMG2, PTPN14, PUS3, PXN, PYGO1, PYROXD1, RABGGTB, RACK1, RANBP6, RASA1, RBM48, RCHY1, REX1BD, RIN2, RIOK1,
RIOK2, RLIG1, RNF111, RNF14, RNF146, RNF220, RNF25, RPL15, RPL17, RPL22L1, RPL27A, RPL29, RPL32, RPL34, RPL35, RPL36, RPL36A, RPL38, RPL8, RPL9, RPLP0, RPLP1, RPS10, RPS13, RPS16,
RPS17, RPS18, RPS19, RPS20, RPS24, RPS25, RPS26, RPS4Y1, RPS6, RPS9, RPSA, RRM2B, RTL6, RUVBL1, SAAL1, SACS, SBSN, SCHIP1, SCRN3, SCUBE3, SDCCAG8, SEMA4F, SEMA7A, SETD7, SETD9,
SH3BGRL3, SH3BP5L, SH3D19, SKP1, SLC20A1, SLC25A26, SLC2A12, SLC39A7, SLC41A2, SLC6A15, SMARCAL1, SNX25, SPA17, SPAG17, STAG3, STC1, STEAP3, STIMATE-MUSTN1, STK17A, STRAP, STYX, SUSD5, SYBU, SYNGAP1, SYNJ2,
TAGLN3, TBPL1, TBX3, TCAF2, TCEAL3, TGFB1I1, THADA, THAP4, THSD1, THTPA, TIGD1, TLR9, TMEM184A, TMEM200A, TMOD2, TNFRSF10B, TRAF1, TRAPPC3, TRDMT1, TRHDE, TRIM21, TRIM5, TRIM58, TRPV2, TSC22D1,
TSC22D2, TSHZ3, TSPYL2, TTC27, TTC39C, TUBA1C, TUBA3C, TUBB1, TWF2, TXNDC11, TXNDC9, UBA52, UBA6, UBE2D2, UBE3A, UBR1, UCK2, UMPS, UPRT, UQCC6, VPS37B, WDR1, WDR6, WDR87, WDSUB1,
XPO6, XRN1, YWHAQ, ZGRF1, ZKSCAN5, ZMAT3, ZNF35, ZNG1B, ZNHIT2, ZPR1, ZYX, ZZEF1
